Gene list: calreticulin
Organism: Homo sapiens
Source: Harmonizome dataset GeneRIF Biological Term Annotations
Set type: biological term
Association: gene-biological term associations from literature-supported statements describing functions of genes
Measurement: association by literature curation

Genes (56):
- ANXA2 (annexin A2)
- ANXA3 (annexin A3)
- APP (amyloid beta precursor protein)
- ATP2A2 (ATPase sarcoplasmic/endoplasmic reticulum Ca2+ transporting 2)
- BDKRB2 (bradykinin receptor B2)
- C1QA (complement C1q A chain)
- CACNA1D (calcium voltage-gated channel subunit alpha1 D)
- CALR (calreticulin)
- CANX (calnexin)
- CASQ1 (calsequestrin 1)
- CD1D (CD1d molecule)
- CD47 (CD47 molecule)
- CD69 (CD69 molecule)
- CEBPA (CCAAT enhancer binding protein alpha)
- CEBPB (CCAAT enhancer binding protein beta)
- CTAG1B (cancer/testis antigen 1B)
- CXCL8 (C-X-C motif chemokine ligand 8)
- DDIT3 (DNA damage inducible transcript 3)
- ERP27 (endoplasmic reticulum protein 27)
- FASLG (Fas ligand)
- FCN2 (ficolin 2)
- FCN3 (ficolin 3)
- GABARAP (GABA type A receptor-associated protein)
- GP6 (glycoprotein VI platelet)
- HLA-C (major histocompatibility complex, class I, C)
- HSPA5 (heat shock protein family A (Hsp70) member 5)
- ICAM1 (intercellular adhesion molecule 1)
- ICAM2 (intercellular adhesion molecule 2)
- IFNA1 (interferon alpha 1)
- IL2RB (interleukin 2 receptor subunit beta)
- IL2RG (interleukin 2 receptor subunit gamma)
- ITGA5 (integrin subunit alpha 5)
- ITGB1 (integrin subunit beta 1)
- KIR3DL1 (killer cell immunoglobulin like receptor, three Ig domains and long cytoplasmic tail 1)
- LAMP1 (lysosome associated membrane protein 1)
- LAMP2 (lysosome associated membrane protein 2)
- MASP2 (MBL associated serine protease 2)
- MBL2 (mannose binding lectin 2)
- NCSTN (nicastrin)
- PDIA3 (protein disulfide isomerase family A member 3)
- PFN1 (profilin 1)
- PHB1 (prohibitin 1)
- PLN (phospholamban)
- PSEN1 (presenilin 1)
- PTPN1 (protein tyrosine phosphatase non-receptor type 1)
- RRBP1 (ribosome binding protein 1)
- SFTPA1 (surfactant protein A1)
- TAPBP (TAP binding protein)
- TGFB1 (transforming growth factor beta 1)
- THBS1 (thrombospondin 1)
- THRA (thyroid hormone receptor alpha)
- TLR3 (toll like receptor 3)
- TXN (thioredoxin)
- TYR (tyrosinase)
- XBP1 (X-box binding protein 1)
- XPO1 (exportin 1)
